Set: GOBP_ALPHA_TUBULIN_ACETYLATION
Species: Mus musculus
Database: MSigDB 2026.2.Mm, GO biological process
Description: alpha-tubulin acetylation
Exact source: GO:0071929

Members (6):
Atat1, Kat2a, Kif3a, Shh, Slc39a13, Smo
